microRNA set: NRF1
Species: Homo sapiens
Database: miEAA, TransmiR Transcription factors precursor

microRNAs (659):
hsa-mir-3137, hsa-mir-6511a-1, hsa-mir-3663, hsa-mir-491, hsa-mir-4799, hsa-mir-7110, hsa-mir-4668, hsa-mir-548f-5, hsa-mir-3666, hsa-mir-922, hsa-mir-4457, hsa-mir-6796, hsa-mir-500b, hsa-mir-637, hsa-mir-6513, hsa-mir-1233-2, hsa-mir-6894, hsa-mir-3202-1, hsa-mir-3941, hsa-mir-98, hsa-mir-578, hsa-mir-182, hsa-mir-4637, hsa-mir-3128, hsa-mir-4655,
hsa-mir-3620, hsa-mir-6804, hsa-mir-12132, hsa-mir-7854, hsa-mir-1237, hsa-mir-6883, hsa-mir-611, hsa-mir-938, hsa-mir-6089-1, hsa-mir-12127, hsa-mir-6889, hsa-mir-769, hsa-mir-6833, hsa-mir-6079, hsa-mir-34c, hsa-mir-4441, hsa-mir-941-1, hsa-mir-1277, hsa-mir-6089-2, hsa-mir-6512, hsa-mir-6882, hsa-mir-6124, hsa-mir-5684, hsa-mir-3678, hsa-mir-107,
hsa-mir-101-2, hsa-mir-1244-1, hsa-mir-126, hsa-mir-4648, hsa-mir-1200, hsa-mir-4451, hsa-mir-548t, hsa-mir-1304, hsa-mir-3179-4, hsa-mir-1469, hsa-mir-5690, hsa-mir-2467, hsa-mir-937, hsa-mir-661, hsa-mir-6825, hsa-mir-6084, hsa-mir-10396a, hsa-mir-125b-2, hsa-mir-3153, hsa-mir-3973, hsa-mir-640, hsa-mir-6874, hsa-mir-5010, hsa-mir-141, hsa-mir-8077,
hsa-mir-559, hsa-mir-1289-1, hsa-mir-3605, hsa-mir-3199-2, hsa-mir-605, hsa-mir-3064, hsa-mir-6872, hsa-mir-26b, hsa-mir-301b, hsa-mir-4654, hsa-mir-3680-2, hsa-mir-4681, hsa-mir-647, hsa-mir-4635, hsa-mir-4435-1, hsa-mir-1284, hsa-mir-3175, hsa-mir-940, hsa-mir-3183, hsa-mir-132, hsa-mir-652, hsa-mir-3936, hsa-mir-1289-2, hsa-mir-1233-1, hsa-mir-6798,
hsa-mir-4751, hsa-mir-8085, hsa-mir-5090, hsa-mir-3176, hsa-mir-3165, hsa-mir-3657, hsa-mir-3138, hsa-mir-6729, hsa-mir-548p, hsa-mir-6792, hsa-mir-4488, hsa-mir-3162, hsa-mir-449b, hsa-mir-6780b, hsa-mir-744, hsa-mir-4258, hsa-mir-625, hsa-mir-1184-1, hsa-mir-6790, hsa-mir-6783, hsa-mir-6827, hsa-mir-4687, hsa-mir-4771-2, hsa-mir-3198-2, hsa-mir-6772,
hsa-mir-6879, hsa-mir-3125, hsa-mir-6773, hsa-mir-548n, hsa-mir-181a-2, hsa-mir-762, hsa-mir-641, hsa-mir-181b-2, hsa-mir-3677, hsa-mir-6742, hsa-mir-4515, hsa-mir-12115, hsa-mir-586, hsa-mir-6511b-2, hsa-mir-562, hsa-let-7i, hsa-mir-4701, hsa-mir-548aq, hsa-mir-3648-2, hsa-mir-17, hsa-mir-1288, hsa-mir-6845, hsa-mir-4731, hsa-mir-32, hsa-mir-9851,
hsa-mir-6865, hsa-mir-6787, hsa-mir-941-4, hsa-mir-425, hsa-mir-3164, hsa-mir-7113, hsa-mir-199a-1, hsa-mir-6746, hsa-mir-643, hsa-mir-10400, hsa-mir-6788, hsa-mir-580, hsa-mir-340, hsa-mir-4703, hsa-mir-3662, hsa-mir-4485, hsa-mir-7976, hsa-mir-6755, hsa-mir-218-2, hsa-mir-591, hsa-mir-3684, hsa-mir-1266, hsa-mir-4633, hsa-mir-548k, hsa-mir-3616,
hsa-mir-4536-1, hsa-mir-4782, hsa-mir-5581, hsa-mir-4795, hsa-mir-1293, hsa-mir-10527, hsa-mir-3121, hsa-mir-4489, hsa-mir-6726, hsa-mir-7112, hsa-mir-600, hsa-mir-6743, hsa-mir-4536-2, hsa-mir-4669, hsa-mir-24-1, hsa-mir-30c-1, hsa-mir-12135, hsa-mir-6881, hsa-mir-23b, hsa-mir-607, hsa-mir-188, hsa-mir-6823, hsa-mir-760, hsa-mir-6529, hsa-mir-6505,
hsa-mir-551b, hsa-mir-663a, hsa-mir-16-2, hsa-mir-550a-3, hsa-mir-3609, hsa-mir-6840, hsa-mir-4797, hsa-mir-6820, hsa-mir-4729, hsa-mir-4322, hsa-mir-613, hsa-mir-6789, hsa-mir-3179-1, hsa-let-7f-1, hsa-mir-4528, hsa-mir-1271, hsa-mir-20a, hsa-mir-548an, hsa-mir-378d-2, hsa-mir-6721, hsa-mir-4263, hsa-mir-3912, hsa-mir-4741, hsa-mir-3136, hsa-mir-3122,
hsa-mir-8078, hsa-mir-210, hsa-mir-378a, hsa-mir-219a-1, hsa-mir-6858, hsa-mir-5047, hsa-mir-92a-2, hsa-mir-6852, hsa-mir-6818, hsa-mir-34b, hsa-mir-4747, hsa-mir-6802, hsa-mir-5088, hsa-mir-3661, hsa-mir-628, hsa-mir-10522, hsa-mir-6501, hsa-mir-4315-1, hsa-mir-12136, hsa-mir-585, hsa-mir-342, hsa-mir-4440, hsa-mir-8063, hsa-mir-4659a, hsa-mir-4804,
hsa-mir-1843, hsa-mir-3147, hsa-mir-20b, hsa-mir-4744, hsa-mir-6750, hsa-mir-4508, hsa-mir-9899, hsa-mir-4688, hsa-mir-6508, hsa-mir-601, hsa-mir-6778, hsa-mir-4427, hsa-mir-4254, hsa-mir-4644, hsa-mir-500a, hsa-mir-4706, hsa-mir-550a-1, hsa-mir-4647, hsa-mir-6757, hsa-mir-1234, hsa-mir-12114, hsa-mir-4707, hsa-mir-378j, hsa-mir-4748, hsa-mir-203b,
hsa-mir-4730, hsa-mir-942, hsa-mir-4665, hsa-mir-339, hsa-mir-6767, hsa-mir-4673, hsa-mir-92b, hsa-mir-873, hsa-mir-6869, hsa-mir-3939, hsa-mir-10525, hsa-mir-6860, hsa-mir-6762, hsa-mir-449c, hsa-mir-6749, hsa-mir-4642, hsa-mir-6763, hsa-mir-6728, hsa-mir-153-1, hsa-mir-326, hsa-mir-7107, hsa-mir-10398, hsa-mir-15b, hsa-mir-4783, hsa-mir-658,
hsa-mir-877, hsa-mir-421, hsa-mir-4666a, hsa-mir-532, hsa-mir-4767, hsa-mir-203a, hsa-mir-4660, hsa-mir-18b, hsa-mir-3170, hsa-mir-4745, hsa-mir-6829, hsa-mir-6812, hsa-mir-4794, hsa-mir-4641, hsa-mir-4435-2, hsa-mir-548b, hsa-mir-4651, hsa-mir-935, hsa-mir-7844, hsa-mir-6847, hsa-mir-6876, hsa-mir-3180-4, hsa-mir-664a, hsa-mir-205, hsa-mir-4467,
hsa-mir-4724, hsa-mir-6826, hsa-mir-6814, hsa-mir-10392, hsa-mir-555, hsa-mir-6807, hsa-mir-548at, hsa-mir-6836, hsa-mir-183, hsa-mir-4449, hsa-mir-6871, hsa-mir-1225, hsa-mir-5696, hsa-mir-7111, hsa-mir-943, hsa-mir-2861, hsa-mir-6835, hsa-mir-8076, hsa-mir-3940, hsa-mir-6716, hsa-mir-4499, hsa-mir-4800, hsa-mir-27b, hsa-mir-4712, hsa-mir-4758,
hsa-mir-4501, hsa-mir-6081, hsa-mir-31, hsa-mir-6759, hsa-mir-3163, hsa-mir-4474, hsa-mir-941-5, hsa-mir-19b-2, hsa-mir-7974, hsa-mir-3180-3, hsa-mir-616, hsa-mir-3166, hsa-mir-22, hsa-mir-3130-2, hsa-mir-3178, hsa-mir-6739, hsa-mir-582, hsa-mir-1227, hsa-mir-151a, hsa-mir-7705, hsa-mir-3665, hsa-mir-4803, hsa-mir-30d, hsa-mir-4458, hsa-mir-545,
hsa-mir-3171, hsa-mir-4738, hsa-mir-3115, hsa-mir-5091, hsa-mir-3915, hsa-mir-6824, hsa-mir-4742, hsa-mir-638, hsa-mir-92a-1, hsa-mir-4677, hsa-mir-4755, hsa-mir-634, hsa-mir-96, hsa-mir-4251, hsa-mir-8057, hsa-mir-6080, hsa-let-7f-2, hsa-mir-9-3, hsa-mir-4295, hsa-mir-6730, hsa-mir-4470, hsa-mir-6780a, hsa-mir-6747, hsa-mir-4757, hsa-mir-196b,
hsa-mir-501, hsa-mir-16-1, hsa-mir-7843, hsa-mir-6752, hsa-mir-639, hsa-mir-1296, hsa-mir-3680-1, hsa-mir-1253, hsa-mir-604, hsa-mir-6832, hsa-mir-4802, hsa-mir-4315-2, hsa-mir-6779, hsa-let-7a-1, hsa-mir-6799, hsa-mir-6867, hsa-mir-6803, hsa-mir-6817, hsa-mir-3650, hsa-mir-4714, hsa-mir-4761, hsa-mir-1278, hsa-mir-1291, hsa-mir-10523, hsa-mir-3913-1,
hsa-mir-1825, hsa-mir-345, hsa-mir-191, hsa-mir-6794, hsa-mir-4664, hsa-mir-626, hsa-mir-95, hsa-mir-941-2, hsa-mir-505, hsa-mir-6774, hsa-mir-6842, hsa-mir-502, hsa-mir-3188, hsa-mir-571, hsa-mir-4753, hsa-mir-4787, hsa-mir-4690, hsa-mir-4534, hsa-mir-34a, hsa-mir-6793, hsa-let-7d, hsa-mir-3621, hsa-mir-6864, hsa-mir-4754, hsa-mir-4674,
hsa-mir-6770-3, hsa-mir-6870, hsa-mir-556, hsa-mir-10395, hsa-mir-4733, hsa-mir-30b, hsa-mir-6831, hsa-mir-1914, hsa-mir-1249, hsa-mir-7109, hsa-mir-4638, hsa-mir-4312, hsa-mir-1226, hsa-mir-6816, hsa-mir-33b, hsa-mir-363, hsa-mir-624, hsa-mir-6777, hsa-mir-6748, hsa-mir-4525, hsa-mir-660, hsa-mir-5587, hsa-mir-6754, hsa-mir-153-2, hsa-mir-4779,
hsa-mir-7150, hsa-mir-185, hsa-mir-4292, hsa-mir-5000, hsa-mir-6719, hsa-mir-6854, hsa-mir-4667, hsa-mir-2355, hsa-mir-7845, hsa-mir-6770-1, hsa-mir-589, hsa-mir-6075, hsa-mir-362, hsa-mir-648, hsa-mir-149, hsa-mir-1182, hsa-mir-449a, hsa-mir-30e, hsa-mir-4762, hsa-mir-3649, hsa-mir-548u, hsa-mir-664b, hsa-mir-106a, hsa-mir-6853, hsa-mir-5687,
hsa-mir-130b, hsa-mir-6805, hsa-mir-4469, hsa-mir-7155, hsa-mir-3180-2, hsa-mir-1908, hsa-mir-4749, hsa-mir-5695, hsa-mir-6511b-1, hsa-mir-1199, hsa-mir-4716, hsa-mir-195, hsa-mir-6504, hsa-mir-3150a, hsa-mir-4434, hsa-mir-4653, hsa-mir-1238, hsa-mir-939, hsa-mir-5004, hsa-mir-590, hsa-mir-1539, hsa-mir-6514, hsa-mir-3133, hsa-mir-6868, hsa-mir-497,
hsa-mir-1538, hsa-mir-558, hsa-mir-1976, hsa-mir-6893, hsa-mir-3120, hsa-mir-876, hsa-mir-5192, hsa-mir-3181, hsa-mir-5585, hsa-mir-3180-5, hsa-mir-621, hsa-mir-636, hsa-mir-18a, hsa-mir-6737, hsa-mir-6765, hsa-mir-1255b-2, hsa-mir-548ao, hsa-mir-4296, hsa-mir-4713, hsa-mir-6132, hsa-mir-4774, hsa-mir-23c, hsa-mir-374a, hsa-mir-6885, hsa-mir-6850,
hsa-mir-765, hsa-mir-6895, hsa-mir-6766, hsa-mir-3180-1, hsa-mir-576, hsa-mir-4691, hsa-mir-1286, hsa-mir-548l, hsa-mir-8073, hsa-mir-19b-1, hsa-mir-3908, hsa-mir-4680, hsa-mir-6768, hsa-mir-10394, hsa-mir-659, hsa-mir-6510, hsa-mir-4793, hsa-mir-6070, hsa-mir-200c, hsa-mir-4657, hsa-mir-3132, hsa-mir-6808, hsa-mir-3177, hsa-mir-335, hsa-mir-6844,
hsa-mir-6736, hsa-mir-4750, hsa-mir-212, hsa-mir-4512, hsa-mir-6855, hsa-mir-6813, hsa-mir-9718, hsa-mir-5787, hsa-mir-1258, hsa-mir-3615, hsa-mir-619, hsa-mir-595, hsa-mir-6810, hsa-mir-4519, hsa-mir-3935, hsa-mir-3610, hsa-mir-4326, hsa-mir-26a-1, hsa-mir-1913, hsa-mir-6821, hsa-mir-548al, hsa-mir-4473, hsa-mir-4530, hsa-mir-6775, hsa-mir-4505,
hsa-mir-561, hsa-mir-1180, hsa-mir-8072, hsa-mir-3173, hsa-mir-3691, hsa-mir-4320, hsa-mir-6734, hsa-mir-5093, hsa-mir-6801, hsa-mir-941-3, hsa-mir-4477b, hsa-mir-4784, hsa-mir-6888, hsa-mir-548ac, hsa-mir-553, hsa-mir-5582, hsa-mir-1248, hsa-mir-3692, hsa-mir-6727, hsa-mir-15a, hsa-mir-8055, hsa-mir-6866, hsa-mir-19a, hsa-mir-374b, hsa-mir-1537,
hsa-mir-6849, hsa-mir-7706, hsa-mir-4728, hsa-mir-6837, hsa-mir-3942, hsa-mir-6848, hsa-mir-550a-2, hsa-mir-365a, hsa-mir-3116-1, hsa-mir-1183, hsa-mir-2909, hsa-mir-4523, hsa-mir-3654, hsa-mir-1228, hsa-mir-6800, hsa-mir-499a, hsa-mir-3978, hsa-mir-4760, hsa-mir-2278, hsa-mir-548o-2, hsa-mir-3143, hsa-mir-579, hsa-mir-10397, hsa-mir-4683, hsa-mir-6786,
hsa-mir-1292, hsa-mir-623, hsa-mir-5001, hsa-mir-3960, hsa-mir-644a, hsa-mir-4436b-1, hsa-mir-593, hsa-mir-4285, hsa-mir-9898
